Organism: Homo sapiens
Source: Harmonizome dataset PFOCR Pathway Figure Associations 2024
Set type: pathway
Association: protein-pathway associations extracted from figures in published literature
Measurement: association by literature curation

Genes (7):
- MLST8 (MTOR associated protein MLST8)
- MTOR (mechanistic target of rapamycin kinase)
- PDK1 (pyruvate dehydrogenase kinase 1)
- PTEN (phosphatase and tensin homolog)
- RHEB (Ras homolog, mTORC1 binding)
- RICTOR (RPTOR independent companion of MTOR complex 2)
- TSC2 (TSC complex subunit 2)

Gene list: PMC2710138__F8
Feedback inhibition of the phosphatidylinositol 3–kinase (PI3K) pathway (Pathway Figure Optical Character Recognition, )
Study: PMC2710138
Link: https://pfocr.wikipathways.org/figures/PMC2710138__F8.html
